Vibrio TCP pilus virulence regulatory protein (Vibrio tcpN)
Therapeutic Target Database, preclinical target

Gene: Vibrio tcpN
Function: Probable regulatory protein for the tcp operon.

Drugs by highest clinical status
Preclinical: Virstatin
